# PMC7561386-Table 1.XLSX-Selected DEG UP 131-ID

Organism: Homo sapiens
Source: Enrichr library Rummagene signatures
Set type: gene sets mined from supplementary tables of open-access papers
Resource: https://rummagene.com/

Labelled up (111):
ABCC3, ACP3, ADAP1, AKAP3, ALCAM, ALDH1A3, ANKMY1, ANKRD65, ANO5, ATAD2, ATF1, ATP11B, BIRC2, BRME1, CARD6, CCDC191, CCL11, CCL13, CCL18, CCL2, CCL3, CCL3L1, CCL3L3, CCL5, CCL8,
CD274, CD44, CD82, CELF5, CFAP300, CSF2, CSF2RB, CSF3, CXCL1, CXCL10, CXCL2, CXCL3, CXCL9, DLG3, DYNLT2B, EHF, EID3, FAM187A, FCGR2A, FCGR2B, FCGR2C, FGF2, GLCE, GPR157, GPR68,
HABP4, HAVCR2, HRH1, HSH2D, ICAM1, IDO1, IER5, IL10, IL12A, IL15, IL1RN, IL23A, IL2RA, IL6, IL6ST, IRF2BPL, ISLR2, ITPRIPL2, KCNS3, LDAF1, LRRC75B, MAP4K3, ME3, MYO1G, NDST2,
NECTIN3, NFE2L3, NGFR, NOS2, NPC1, OR5B21, P2RX4, PACC1, PHYH, POU2F2, PPCS, PRSS27, PRXL2C, RAD23A, RAPGEF1, SATB2, SBNO2, SERPINB2, SH2B3, SH3TC1, SNAPC1, ST6GALNAC2, STK32C, TAPBP, TEX22,
TLR3, TLR4, TNF, TTC39B, VCAM1, VEGFA, ZNF486, ZNF506, ZNF679, ZNF722, ZNF735

Study: PMC7561386
